microRNA set: NADPH regeneration (GO:0006740)
Species: Rattus norvegicus
Database: miEAA, GO Annotations indirect mature

microRNAs (1):
rno-miR-1-3p
